postreplication repair (GO:0006301)
Homo sapiens, miEAA, GO Annotations indirect mature

microRNAs (417):
hsa-miR-302a-3p, hsa-miR-1297, hsa-let-7b-5p, hsa-miR-4650-3p, hsa-miR-6838-5p, hsa-miR-107, hsa-let-7a-5p, hsa-miR-5698, hsa-miR-548bb-3p, hsa-miR-5197-5p, hsa-miR-106a-5p, hsa-miR-378b, hsa-miR-4644, hsa-miR-1228-3p, hsa-miR-5000-5p, hsa-miR-3689a-3p, hsa-miR-1304-5p, hsa-miR-125a-3p, hsa-miR-4306, hsa-miR-221-5p, hsa-miR-3672, hsa-miR-6804-3p, hsa-miR-4268, hsa-miR-4740-3p, hsa-miR-508-3p,
hsa-miR-6129, hsa-miR-2114-5p, hsa-miR-1827, hsa-miR-2681-5p, hsa-miR-4330, hsa-miR-4722-3p, hsa-miR-4423-5p, hsa-miR-3150b-3p, hsa-miR-758-5p, hsa-miR-6805-3p, hsa-miR-8055, hsa-miR-4779, hsa-miR-4723-5p, hsa-miR-4666a-5p, hsa-miR-6514-5p, hsa-miR-4257, hsa-miR-6760-5p, hsa-miR-130b-3p, hsa-miR-17-5p, hsa-miR-548c-3p, hsa-miR-6872-3p, hsa-miR-6734-5p, hsa-miR-7112-3p, hsa-miR-15a-5p, hsa-miR-3926,
hsa-miR-6780a-5p, hsa-miR-186-3p, hsa-miR-188-3p, hsa-miR-8071, hsa-miR-93-5p, hsa-miR-4447, hsa-miR-3619-5p, hsa-miR-5009-5p, hsa-miR-3617-5p, hsa-miR-431-5p, hsa-miR-6831-5p, hsa-miR-376a-3p, hsa-miR-3927-3p, hsa-miR-4766-5p, hsa-miR-513c-3p, hsa-miR-1-3p, hsa-miR-4424, hsa-miR-4802-3p, hsa-miR-4665-5p, hsa-miR-4652-5p, hsa-miR-496, hsa-miR-1289, hsa-let-7f-5p, hsa-miR-4728-5p, hsa-miR-3191-3p,
hsa-miR-3606-3p, hsa-miR-6727-3p, hsa-miR-24-3p, hsa-miR-6733-5p, hsa-miR-6743-5p, hsa-miR-3074-5p, hsa-miR-7151-3p, hsa-miR-6893-5p, hsa-miR-744-3p, hsa-miR-219a-5p, hsa-miR-3121-3p, hsa-miR-6878-5p, hsa-miR-6810-5p, hsa-miR-149-5p, hsa-miR-362-3p, hsa-miR-744-5p, hsa-miR-4321, hsa-miR-5583-5p, hsa-miR-5093, hsa-miR-4470, hsa-miR-3675-5p, hsa-miR-636, hsa-miR-513a-3p, hsa-miR-5010-5p, hsa-miR-1913,
hsa-miR-7106-5p, hsa-let-7d-5p, hsa-miR-4524a-3p, hsa-miR-4433a-3p, hsa-miR-140-3p, hsa-miR-214-3p, hsa-miR-450a-1-3p, hsa-miR-3617-3p, hsa-miR-6739-5p, hsa-miR-4703-5p, hsa-miR-4438, hsa-miR-548d-3p, hsa-miR-3915, hsa-miR-5192, hsa-miR-887-5p, hsa-miR-761, hsa-miR-6731-5p, hsa-miR-302d-3p, hsa-miR-625-5p, hsa-miR-6880-5p, hsa-miR-34a-5p, hsa-miR-4510, hsa-miR-4794, hsa-miR-6510-5p, hsa-miR-92a-2-5p,
hsa-miR-4688, hsa-miR-524-5p, hsa-miR-520d-3p, hsa-miR-548e-5p, hsa-miR-3689c, hsa-miR-5691, hsa-miR-3137, hsa-miR-129-5p, hsa-miR-4291, hsa-miR-8058, hsa-miR-302e, hsa-miR-4695-5p, hsa-miR-192-5p, hsa-miR-604, hsa-miR-665, hsa-miR-769-5p, hsa-miR-4715-3p, hsa-miR-218-2-3p, hsa-miR-4711-3p, hsa-miR-877-3p, hsa-miR-2110, hsa-miR-106b-5p, hsa-miR-302c-5p, hsa-miR-3153, hsa-miR-519d-3p,
hsa-miR-3065-3p, hsa-miR-5700, hsa-miR-20b-3p, hsa-miR-4708-5p, hsa-miR-3174, hsa-miR-584-5p, hsa-miR-4269, hsa-miR-4465, hsa-miR-7-5p, hsa-miR-619-5p, hsa-miR-378c, hsa-miR-653-5p, hsa-miR-4500, hsa-miR-6808-5p, hsa-miR-5699-5p, hsa-miR-526b-3p, hsa-miR-1296-3p, hsa-miR-3143, hsa-miR-548s, hsa-miR-147a, hsa-miR-6869-5p, hsa-miR-6795-3p, hsa-miR-512-3p, hsa-miR-193b-3p, hsa-miR-6811-3p,
hsa-miR-6779-3p, hsa-miR-199b-3p, hsa-miR-3128, hsa-miR-921, hsa-miR-6736-3p, hsa-miR-4782-3p, hsa-miR-4770, hsa-miR-4519, hsa-miR-146a-3p, hsa-miR-6130, hsa-miR-6716-5p, hsa-let-7g-5p, hsa-miR-378a-3p, hsa-miR-4445-5p, hsa-miR-6873-5p, hsa-miR-335-5p, hsa-miR-3122, hsa-miR-144-3p, hsa-miR-221-3p, hsa-miR-4763-5p, hsa-miR-3198, hsa-miR-6738-5p, hsa-miR-34a-3p, hsa-miR-641, hsa-miR-6785-5p,
hsa-miR-4534, hsa-miR-1825, hsa-miR-6827-3p, hsa-miR-765, hsa-miR-8069, hsa-miR-1224-5p, hsa-miR-1275, hsa-miR-146a-5p, hsa-miR-30c-1-3p, hsa-miR-7111-5p, hsa-miR-497-3p, hsa-let-7c-5p, hsa-miR-6515-5p, hsa-miR-367-5p, hsa-miR-424-5p, hsa-miR-103a-3p, hsa-miR-4761-5p, hsa-miR-484, hsa-miR-520d-5p, hsa-miR-4504, hsa-miR-1249-5p, hsa-miR-483-3p, hsa-miR-1914-3p, hsa-miR-212-3p, hsa-miR-520a-3p,
hsa-miR-195-5p, hsa-miR-4758-3p, hsa-miR-548m, hsa-miR-520f-3p, hsa-miR-1251-3p, hsa-miR-7976, hsa-miR-4274, hsa-miR-520c-3p, hsa-miR-4433a-5p, hsa-miR-4304, hsa-miR-1253, hsa-miR-16-5p, hsa-miR-6729-3p, hsa-miR-372-3p, hsa-miR-340-3p, hsa-miR-3942-5p, hsa-miR-4694-3p, hsa-miR-5087, hsa-miR-4784, hsa-miR-6747-3p, hsa-miR-6504-3p, hsa-miR-21-5p, hsa-miR-143-3p, hsa-miR-1226-5p, hsa-miR-224-3p,
hsa-miR-6513-5p, hsa-miR-922, hsa-miR-627-3p, hsa-miR-664a-5p, hsa-miR-548h-3p, hsa-miR-208b-3p, hsa-miR-1267, hsa-miR-520g-3p, hsa-miR-4768-3p, hsa-miR-3689b-3p, hsa-miR-6793-3p, hsa-miR-4714-5p, hsa-miR-5089-5p, hsa-miR-128-3p, hsa-miR-4693-3p, hsa-miR-6079, hsa-miR-30c-2-3p, hsa-miR-4271, hsa-miR-26b-5p, hsa-miR-924, hsa-miR-8073, hsa-miR-940, hsa-miR-3189-5p, hsa-miR-15b-5p, hsa-miR-6830-3p,
hsa-miR-378i, hsa-miR-4725-3p, hsa-miR-892b, hsa-miR-3913-5p, hsa-miR-6089, hsa-miR-511-5p, hsa-miR-4533, hsa-miR-7847-3p, hsa-miR-99b-3p, hsa-miR-30b-3p, hsa-miR-520b-3p, hsa-miR-4456, hsa-miR-6779-5p, hsa-miR-4525, hsa-miR-3144-5p, hsa-miR-3658, hsa-miR-19b-3p, hsa-miR-6788-5p, hsa-miR-3646, hsa-miR-518a-5p, hsa-miR-222-3p, hsa-miR-6799-5p, hsa-miR-6127, hsa-miR-498-5p, hsa-miR-378d,
hsa-miR-4773, hsa-miR-6715b-5p, hsa-miR-378h, hsa-miR-6514-3p, hsa-miR-101-3p, hsa-miR-4731-5p, hsa-miR-302c-3p, hsa-miR-499a-5p, hsa-miR-6795-5p, hsa-miR-5588-3p, hsa-miR-423-5p, hsa-miR-7977, hsa-miR-3154, hsa-miR-4760-5p, hsa-miR-4765, hsa-miR-3190-5p, hsa-miR-324-3p, hsa-miR-378f, hsa-miR-373-3p, hsa-miR-1236-5p, hsa-miR-4294, hsa-miR-6133, hsa-miR-3163, hsa-miR-19a-3p, hsa-miR-6778-3p,
hsa-miR-4689, hsa-miR-30c-5p, hsa-miR-378e, hsa-miR-6847-5p, hsa-miR-96-5p, hsa-miR-208a-3p, hsa-miR-377-3p, hsa-miR-6766-3p, hsa-miR-216a-5p, hsa-miR-877-5p, hsa-miR-1273h-5p, hsa-miR-150-5p, hsa-miR-520e-3p, hsa-miR-2392, hsa-miR-181a-5p, hsa-miR-302b-3p, hsa-miR-615-3p, hsa-miR-376b-3p, hsa-miR-7152-5p, hsa-miR-6858-5p, hsa-miR-3129-3p, hsa-miR-8061, hsa-miR-149-3p, hsa-miR-1226-3p, hsa-miR-527,
hsa-miR-6864-3p, hsa-miR-548z, hsa-miR-5589-5p, hsa-miR-522-3p, hsa-miR-96-3p, hsa-miR-491-3p, hsa-miR-3664-3p, hsa-miR-3194-3p, hsa-miR-3184-5p, hsa-miR-6787-3p, hsa-miR-5194, hsa-miR-214-5p, hsa-miR-6883-5p, hsa-miR-4267, hsa-miR-4726-3p, hsa-miR-6501-5p, hsa-miR-6870-5p, hsa-miR-218-5p, hsa-miR-3179, hsa-miR-6780b-5p, hsa-miR-6849-3p, hsa-miR-4472, hsa-miR-10b-5p, hsa-miR-215-5p, hsa-miR-548ac,
hsa-miR-1272, hsa-miR-6797-5p, hsa-miR-329-3p, hsa-miR-98-5p, hsa-miR-26a-5p, hsa-miR-4309, hsa-miR-3165, hsa-miR-6088, hsa-miR-4458, hsa-miR-942-3p, hsa-miR-183-5p, hsa-miR-4786-5p, hsa-miR-8085, hsa-miR-20b-5p, hsa-miR-8082, hsa-miR-3129-5p, hsa-miR-186-5p, hsa-miR-138-5p, hsa-miR-618, hsa-miR-520h, hsa-miR-570-3p, hsa-miR-892c-5p, hsa-miR-422a, hsa-miR-6834-5p, hsa-miR-155-5p,
hsa-miR-6818-5p, hsa-miR-199a-3p, hsa-miR-6506-5p, hsa-miR-4431, hsa-miR-1322, hsa-let-7e-5p, hsa-miR-376a-5p, hsa-miR-4727-3p, hsa-miR-20a-5p, hsa-miR-5586-3p, hsa-miR-548at-5p, hsa-miR-497-5p, hsa-miR-6890-5p, hsa-miR-185-5p, hsa-miR-3202, hsa-miR-1271-5p, hsa-let-7i-5p
